PPP1R8
Homo sapiens, Harmonizome dataset Pathway Commons Protein-Protein Interactions

protein phosphatase 1, regulatory subunit 8. This gene, through alternative splicing, encodes three different isoforms. Two of the protein isoforms encoded by this gene are specific inhibitors of type 1 serine/threonine protein phosphatases and can bind but not cleave RNA. The third protein isoform lacks the phosphatase inhibitory function but is a single-strand endoribonuclease comparable to RNase E of E. coli. This isoform requires magnesium for its function and cleaves specific sites in A+U-rich regions of RNA. [provided by RefSeq, Jul 2008] (NCBI Entrez Gene Database, 5511)

Link: http://www.ncbi.nlm.nih.gov/gene/5511
Set type: interacting protein
Association: protein-protein associations from low-throughput or high-throughput protein-protein interaction data
Measurement: association by data aggregation

Genes (103):
ADISSP, ANXA1, ANXA2, APEX1, APP, CCDC85B, CCDC85C, CDC5L, CDCA2, CDK1, CNST, CRMP1, CSNK2A1, CSNK2A2, CTNNBL1, CWC27, DNAAF10, DNAJC8, EED, EIF2S2, ERBIN, ERG28, EZH2, FBXO25, GBP2,
GTF2F2, HDAC2, HMGA1, HMGB1, HMGB2, HMGB3, HNRNPA1, HNRNPAB, HNRNPD, HNRNPDL, HNRNPL, HSPA1B, KIF18A, LMTK2, LRRK2, LYN, MELK, METAP2, MKI67, NF2, NME2, NUCLEOLIN, NUP50, OLA1, PA2G4,
PCBP1, PDRG1, PFDN2, PFDN6, PIH1D1, POLR2E, PPIL1, PPP1CA, PPP1CB, PPP1CC, PPP1R10, PPP1R11, PPP1R12A, PPP1R12B, PPP1R12C, PPP1R13B, PPP1R13L, PPP1R18, PPP1R2, PPP1R7, PPP1R9A, PPP1R9B, PPP3CB, PRKACA, PSIP1,
PTBP1, RBBP4, RBM48, RCC1, RIF1, RPAP3, RRP1B, RUVBL2, SCRIB, SETDB1, SF3A2, SF3B1, SH2D4A, SHOC2, SSB, STC2, SUZ12, SYNCRIP, TOX4, TP53BP2, TPRN, UBC, URI1, WDR77, WDR82,
XRCC6, YLPM1, ZFYVE9
